Lymph_Node-regulatory t cell
Homo sapiens, Harmonizome dataset Tabula Sapiens Gene-Cell Associations

regulatory t cell from lymph node associated with CL_0000815 (Tabula Sapiens)

Set type: cell type
Association: gene-cell type associations by differential expression of gene across cell types
Measurement: gene expression by RNA-seq

Genes (100):
PMCH, RTKN2, FOXP3, TIGIT, GBP5, IKZF2, CCR8, TSHR, CPA5, CTLA4, TOX2, TNFRSF4, RHOXF1, CLNK, SIRPG, GCNT4, CENPK, IL2RA, SPOCK2, RGS1, IL2RG, CD28, NCAPD2, ZNF101, GPR19,
RAB33A, TACC3, RASGRP1, IPCEF1, SKAP1, PYHIN1, TNFRSF25, BCL11B, CDC25B, ZC3H12D, CEP128, EPB41, PTPN7, PHF19, SDR42E2, HMGB2, NDC80, CLEC2D, SLFN5, RCAN3, LAIR2, S1PR4, IL32, CD3D, ST6GALNAC6,
OPRM1, LY6G5C, FUT7, TBC1D4, TRAF3IP3, ABCD2, LMNB1, STAM, LEF1, SGTB, HS3ST3B1, LTA, GPRIN3, ICOS, DGKA, BTN3A2, RBL1, CORO1A, PRKCQ, ZNF831, LCK, GLCCI1, PIK3IP1, CENPM, ETS1,
SELL, SFI1, CCDC88C, PBXIP1, DNAH8, NINJ2, PCED1B, GMFG, CEP55, TRAF1, CD247, ARHGDIB, EVL, TNFRSF9, SH2D1A, TMPO, CD2, PRKCH, BATF, ZNF80, TBC1D10C, PRIM1, DUSP16, SMC4, CEP135
